Set: PMC8040704-jcav12p2673s2.xlsx-Down-regulated Genes In EBF1-Unnamed 0
Species: Homo sapiens
Database: Enrichr library Rummagene signatures
Study: PMC8040704
Set type: gene sets mined from supplementary tables of open-access papers
Resource: https://rummagene.com/

Labelled down (655):
SLK, CSRNP2, OTUD7B, RREB1, PDPR, RAB3GAP1, NHSL1, HDX, BTAF1, NSRP1, E2F3, ZNF561, USP53, ERLIN1, ABRAXAS2, NR2C1, RAD17, CALHM5, CDYL, ZNF354C, ZNF595, SACS, SDC4, SMAD2, PANK3,
PPP1R2B, TAS2R50, OR2AG2, ECPAS, EFEMP1, ZNF629, UBXN2B, DESI2, ENPP2, PCDHB10, ZC3HAV1, ZUP1, RNGTT, CD28, TRIP12, ECM1, TXNRD1, DYNC1LI2, RAD23B, COL18A1, BBS7, KCTD7, GRPEL2, PCNT, ZDHHC23,
MUSK, DNAJB6, SMIM8, NFYB, ELP2, SLC34A1, CSNK2A3, TAS2R31, TAS2R19, TAS2R33, PHKA1, PSME4, HERPUD1, QSER1, ALG10, CAPZA2, ITGA7, KCTD10, SLIT3, CHD4, SGPL1, ZNF562, ZNF117, FGF19, STAT1,
UAP1, ZMYM5, EPSTI1, PRPF18, MFN1, SAMD4A, DHFR, MARCHF5, REC8, YLPM1, MACROD2, ZNF99, ZNF445, ZNF726, WDR82, PLA2G4E, CRK, ANKRD40, POU3F2, DNER, ZFAT, UBQLN1, ING3, LHX9, PPP4R3A,
ZNF208, PCGF5, HEATR5A, WTAP, B4GALNT3, KDM7A, RAP2C, RPP14, IGSF3, FAM168B, ADSS2, TFCP2L1, ASXL2, CSNK2A1, AMPD1, SLC38A2, TMEM87A, PHF12, LRRFIP1, RAP1GAP2, IQCF1, TENT2, PDE4D, CSMD1, LPCAT3,
EME2, AKAP6, LRRC26, NAT2, TULP4, ALG10B, RPS6KC1, NCF2, AMMECR1, MIA2, NSF, LTB4R2, RANBP2, GPRIN2, GNG11, PDPK2P, IFI44, RAB29, BLTP3A, TTC12, NEURL2, BEST2, S100A5, L3HYPDH, MTMR9,
ZNF317, SNX5, MTF1, RNF24, STK38L, E2F7, CRB3, LRRC39, RCN3, SIKE1, SUN3, HSD17B14, CTAGE4, CCDC121, USP37, TGOLN2, KMT5A, UTP14A, ING5, PCF11, ADIPOR2, YY1AP1, MADD, ZNF107, SMURF1,
APOOL, CDK17, UBR1, RBBP9, ACOT4, SCFD1, CTAGE8, AKAP5, NABP1, SERP1, CEP104, DTHD1, TMEM70, AHDC1, DDX50, SGTB, PPARD, PDZD8, KLHL4, UBLCP1, MAPK6, ZNF490, RNF2, ERICH5, SMIM13,
ELL2, GON4L, NUP205, PPP1R2, CHRNA3, FYTTD1, CXCL16, PLCE1, HELQ, PRRX1, HIPK2, LZIC, RALB, RAPH1, PACSIN1, ZNF91, ZNF266, TAS2R36, CSGALNACT2, CALCRL, MTFR1, KRTAP2-2, HLCS, MARVELD2, PLPPR2,
ADCYAP1R1, UBE3C, WRN, EPC2, KRTAP2-3, PYHIN1, BCL10, TRAK2, PAX9, UNC119B, FOXO3, FBXO30, SNX6, SLC35B3, ZNF732, ABCA12, NXNL2, FZD8, NFATC2IP, ZNF90, PDE6A, TET2, PPP1R13B, KCTD20, CNIH4,
F2RL2, ZNF281, SAP30L, NFE2L2, PLCL2, ZNF708, ALMS1, SPTY2D1, TMEM243, AHNAK, MECP2, EXOC5, CDK8, USP12, CDC5L, ARRDC3, EGF, FAM135A, ITGA10, TET3, ERC1, HBS1L, DIS3L, SLC37A1, PPFIA1,
HTT, POLR3A, SMYD2, LRIG3, MAGEC2, PAXBP1, SLC25A30, RAB40B, SERBP1, SYT9, FRRS1, ABHD2, SMC1B, ZBTB7A, MTMR1, RC3H2, ARID3B, GIN1, GPR84, XPR1, MEGF11, RIPK2, SCYL2, NAA25, SHC4,
IFNAR1, SOHLH2, COBLL1, KPNB1, ITGAM, SEC62, BNIPL, SENP1, AUTS2, TAS2R30, HENMT1, KLHL9, IL6, MORN3, ZC3H14, B9D2, FBXO48, SLC38A1, CDC42EP3, ICE2, SRRM1, SPTLC2, NAV3, VASH2, TMED5,
ADGRA2, DHX15, CLTC, COPS7A, LHFPL2, CRNN, NCCRP1, ZNF609, RASSF6, ALDH1L2, PAFAH1B2, CYLD, STAC3, PPP3R1, FANCM, ST3GAL6, RAI1, GLRX3, CPEB3, TLR4, ITSN2, FAM107B, JOSD1, MAML1, IFIH1,
KLHL20, FCGBP, RAB40A, DNM1L, UBE3A, NUP98, BMAL2, TP53BP2, DMTF1, ZNF569, RAB23, PCDHGC5, KANK3, NPTXR, LTB4R, CCSER2, SEC16A, UBE2K, CHIC1, ZC3H12C, MAFK, RAB40AL, MNDA, CCDC15, FUT1,
GOLGA1, STX6, BIRC3, TRIM44, PHF8, CSPP1, FBXW10B, FBXW10, DDI2, SLC39A2, PPP1R2P1, ZNF728, RAI14, ZNF670, SCAF8, SATB2, CCDC142, ARL15, KDM6B, SIPA1L1, AP2B1, PLOD2, PATL1, OBI1, DNAAF10,
CPAP, ATXN1L, NUDT16, SLC31A1, SBNO2, TNFRSF4, SLC35D4, RNF6, OSBPL11, SLC41A2, ARRDC4, PRELID2, UFM1, VLDLR, SFMBT1, CCDC169-SOHLH2, SHOC1, DMRTA1, SMARCC1, MOB3B, KCTD9, BAIAP2L2, MGLL, TEX14, RGS16,
CRY1, CNNM4, LRRN4, CPNE4, CD86, CDS1, ACER3, TGFB1I1, AIFM3, RAD54B, NAT1, ZRANB1, PAFAH1B1, ZNF718, NRDE2, ISM1, TAS2R20, ZBTB21, CLOCK, GOLGA7B, PRKAB2, RALGAPB, TNPO1, MAPK1, ERICH3,
GXYLT1, UCHL1, KRTAP2-1, SLC22A3, GIGYF2, ABCC12, ARHGAP9, B4GALT5, ENPEP, ZNF729, RRN3, CTAGE1, MRAS, ATOH7, ANAPC1, TAS2R43, NEB, EFCAB10, SERPINE2, PIK3C2A, SLC25A45, PIGL, PTH1R, CUL3, OTUD4,
DHFR2, KEL, MAP2, FAM110D, LNPEP, TAS2R46, PEAK1, PARD3, RAD51B, TRPV3, MDC1, OSTM1, UBXN2A, IQCH, MTMR12, AIDA, GPCPD1, NDP, ZNF846, STYK1, FAM217B, CTAGE6, MYO5A, TRIP11, PISD,
DGKE, OR2AG1, TTC14, SEC63, CTAGE15, RND2, ATP6V0D2, COPS4, IFIT3, UTP14C, NUDT19, CAPRIN2, CEP55, G3BP2, CCDC43, INAVA, NSD3, MED26, ADAR, UBE2Q2, GNAT2, CSDE1, RLF, DDX6, CFAP99,
SS18, MYOZ3, CFAP70, QRICH2, P4HA3, KAT6A, TAS2R45, TTLL5, ZSCAN26, LIN54, FAM13B, ATP6V1E1, FUT9, USP15, GPR75, GPR137B, SLC39A6, GNA12, KIAA1328, SEMA6A, PCDHB9, METTL16, WAPL, TOR1AIP2, TLR3,
FGR, CEP95, NRAS, AKNA, TRAPPC8, NOS2, UBE3D, B3GALNT1, ROCK2, ESF1, FRK, PKNOX2, FAM227A, PHLDB2, AGAP1, CCND1, PDPK1, RBM39, SOST, PIGA, ZFP28, PDXK, PTPRCAP, VMA21, CTBP2,
NYX, TEX9, ZNF12, UBE2Z, SLC24A4, HACD2, BCL2L11, RRM1, GGH, PI4K2A, ACTR3B, HDAC4, DUSP8, BTBD1, PRAM1, CTAGE9, XIAP, UVSSA, SPPL2A, BMPR2, ATG2B, PDCD10, ZNF189, TRMT44, SCN4A,
ABCC4, NANP, KRTAP2-4, PICALM, PCDH19, RRN3P2, TACC2, BIRC8, SMC1A, ZNF716, PRXL2C, ELF1, PRPF39, MAPKAPK5, KATNBL1, OAS1, TAS2R14, RGS2, ZNF880, ENPP4, HIVEP1, RAB18, FUBP3, ZNF853, HPS5,
GIGYF1, SRP72, PCGF6, BTBD7, PMS2, AOC3, WNT2B, MAPK8, CAMSAP2, ZC3H8, CLBA1, FAAP24, ORMDL1, ITPRID2, SAMD12, DNAAF2, CUL2, PGRMC1, XPOT, MED1, FGFR2, FCF1, ULK1, SLC3A1, CANX,
SOS2, MSANTD4, DMBT1, RPS6KA5, RASGRF2
